# PMC5668942-supp Gr.216721.116 Supplemental Data S2.xlsx-Whole Blood IR-TE-CCND3 INSR

Organism: Homo sapiens
Source: Enrichr library Rummagene kinases
Set type: gene sets mined from supplementary tables of open-access papers
Resource: https://rummagene.com/

Genes (1481):
ABCA7 ABCB8 ABCC3 ABHD16A ABHD3 ABHD5 ABR ACAA1 ACADVL ACAP1 ACBD6 ACIN1 ACRBP ACSF2 ACSL1 ACSL3 ADA ADAM10 ADAM8 ADAMTS2 ADAMTSL4 ADD1 ADD3 ADGRG3 ADGRG5
ADGRL1 ADM ADNP ADORA3 AFTPH AGPAT3 AGPAT4 AIF1 AKAP13 AKAP8L AKT1 AKT1S1 ALKBH7 ALOX5 ALPL AMDHD2 AMPD2 ANAPC2 ANAPC5 ANAPC7 ANK1 ANKH ANKHD1 ANKHD1-EIF4EBP3 ANKRD10
ANKRD13A ANKRD13D ANKRD37 ANKRD9 ANPEP ANXA1 ANXA4 ANXA5 ANXA6 AOAH AP2M1 APBB1IP APBB3 APH1A APMAP APOA2 APRT ARAP1 ARAP2 ARAP3 ARF3 ARFGEF1 ARG1 ARGLU1 ARHGAP24
ARHGAP30 ARHGAP4 ARHGAP45 ARHGAP9 ARHGDIA ARHGEF18 ARHGEF2 ARHGEF40 ARID1A ARID4B ARID5A ARID5B ARIH1 ARL8A ARMC7 ARMCX3 ARNT ARPC5L ARRB1 ARSA ASAH1 ASB1 ASCC2 ASH1L ASPH
ASXL1 ASXL2 ATF7IP ATG13 ATG16L2 ATG4B ATG7 ATIC ATOSB ATP11A ATP11B ATP13A3 ATP2A2 ATP2A3 ATP2B1 ATP2B4 ATP5F1B ATP5F1E ATP5F1EP2 ATP5IF1 ATP6V0A1 ATP6V0B ATP6V0D1 ATP6V1C1 ATXN1
AUP1 AURKAIP1 AVIL AVL9 AXIN1 BABAM2 BAG6 BAIAP2 BANK1 BAZ1A BAZ2A BBC3 BCKDHA BCKDK BCL3 BCL6 BCL7B BHLHE40 BICD2 BID BIN1 BIN3 BIRC2 BLCAP BLTP3B
BMAL1 BNIP2 BORCS8-MEF2B BRAP BRD10 BRD4 BSCL2 BTAF1 BTBD2 BTK BUB3 CA1 CA4 CABIN1 CACNA2D4 CALM3 CALML4 CANT1 CAPN1 CAPN3 CAPNS1 CAPZB CARD9 CARM1 CARS2
CASC3 CBFA2T3 CBLL1 CBLL2 CCDC17 CCDC50 CCDC88B CCDC88C CCDC9 CCM2 CCNG2 CCNJL CCNK CCNL1 CCNL2 CD163 CD164 CD2BP2 CD37 CD44 CD47 CD53 CD6 CD63 CD69
CD7 CD81 CD86 CD9 CDA CDADC1 CDC34 CDC42EP3 CDC42SE1 CDC50A CDH23 CDK12 CDK13 CDK16 CDK19 CDK5RAP2 CDKN1C CDKN2C CDS2 CELF2 CEMIP2 CENPM CEP350 CEP57 CEP63
CEPT1 CERS2 CERT1 CFAP410 CFAP45 CFD CFP CGGBP1 CHD1L CHD2 CHD4 CHERP CHI3L1 CHIT1 CHKA CHMP1A CHMP7 CHST15 CHTOP CIRBP CKLF CLDND1 CLEC10A CLEC12A CLEC3B
CLEC4A CLIC3 CLINT1 CLK1 CLK4 CLMN CLN5 CLPTM1 CLPTM1L CLTC CMC1 CNOT3 CNOT8 CNP CNST CNTROB COASY COG1 COG4 COG5 COL18A1 COMMD7 COPZ1 CORO1B CORO1C
CORO7 COX7C CPD CPEB2 CPEB4 CPNE1 CPSF6 CRACR2A CRADD CREB1 CREB5 CREBBP CREBRF CREBZF CREM CRTC1 CSF3R CSK CST3 CTBS CTCF CTDP1 CTDSP1 CTNNB1 CTSA
CTSF CUL3 CUL4A CUTA CUX1 CXXC1 CYB5R1 CYBA CYFIP2 CYLD CYP27A1 CYREN CYRIA CYSTM1 CYTH1 CYTH4 D2HGDH DAB2 DAPK3 DAXX DBNL DCAF5 DCAF8 DCK DCP2
DCPS DCTPP1 DCXR DDAH2 DDIT3 DDRGK1 DDX17 DDX39A DDX39B DDX41 DDX42 DDX5 DECR1 DEDD2 DELE1 DENND1A DENND2D DENND3 DENND4B DENND5A DERL3 DGAT1 DGAT2 DHPS DHRS13
DHRS9 DHX15 DHX34 DHX38 DHX8 DIAPH1 DIDO1 DLG4 DLGAP4 DMTN DMXL2 DNAH17 DNAJA4 DNAJB11 DNAJB12 DNAJB2 DNAJC4 DNASE1L1 DNM2 DNMT3A DOCK2 DOCK4 DOCK5 DOK2 DOK3
DPM2 DPP7 DPYD DUS2 DUSP3 DUSP6 DVL1 DVL1P1 DVL3 DYRK1A DYRK4 DYSF EBP EEPD1 EGLN2 EHBP1L1 EIF2AK1 EIF2B5 EIF2S1 EIF4E3 EIF4G3 EIF6 ELAPOR1 ELL ELMO2
ELOVL5 EMC9 EMD EME2 EML3 EML4 ENG EPC2 EPHB1 EPOR EPS15 EPS15L1 ERF ERICH1 ERLIN1 ERN1 ETNK1 ETV3 ETV6 EVL EXOC7 F5 FAM110A FAM120B FAM13A
FAM229A FAS FASTK FBRS FBXL19 FBXL5 FBXL6 FBXO11 FBXO3 FBXO7 FBXW5 FCHO2 FCHSD1 FCSK FERMT3 FES FGD3 FGR FHIP1B FHIT FHOD1 FKBP15 FKBP2 FLII FLNA
FLOT1 FLOT2 FMNL1 FOLR2 FOLR3 FOS FOSL2 FOXK2 FOXO4 FUS FXR1 FXYD1 FYB1 FYN FZR1 GAB2 GAB3 GAB4 GABARAPL2 GADD45B GAK GALC GALNS GALNT2 GAPT
GART GAS7 GATAD2A GBA2 GBE1 GBP1 GBP2 GBP3 GCA GCH1 GDI1 GDPD3 GFUS GGNBP2 GIGYF2 GIMAP4 GIT2 GLA GLB1 GLIPR1 GLS GLUL GMPR2 GNB1 GNG2
GNL1 GOLT1B GOSR2 GPAA1 GPBAR1 GPR107 GPR146 GPR84 GRAMD1A GRAP2 GRB10 GRK2 GRN GSAP GSK3B GSN GSPT1 GSS GTF3A GTF3C1 GTF3C2 GTF3C5 GUK1 H2AC4 H2AC8
HAUS7 HCCS HCFC1 HCFC1R1 HCLS1 HDAC3 HDAC4 HDAC5 HDAC7 HDLBP HEBP2 HELZ HEMK1 HEXA HEXB HGF HIPK1 HIPK2 HK1 HK3 HLA-DMA HLA-DMB HLA-DQB1 HLA-DQB2 HMBS
HMGCR HNRNPA2B1 HNRNPH3 HNRNPLL HNRNPM HNRNPUL2 HOPX HPGD HSPA14 HSPA4 HSPBAP1 HSPH1 HUWE1 HYI IDH3B IFI27 IFI27L1 IFI27L2 IFITM1 IFITM3 IFRD1 IGF2R IGFBP7 IGFLR1 IGHMBP2
IKBKB IKZF1 IL10RA IL18RAP IL1RAP IL21R IL2RG ILF3 ILRUN IMP4 INF2 ING3 INO80E INPP4A INPP5A INSIG1 INTS11 INTS3 IP6K1 IP6K2 IPCEF1 IQGAP1 IQGAP2 IQSEC1 IQSEC2
IRAK3 IRF2BP2 IRF7 IRF8 ITCH ITGA4 ITGA5 ITGAM ITGB7 ITIH4 ITK ITM2B ITPRID2 IVNS1ABP JADE2 JAML JAZF1 JMJD1C JOSD2 JTB KAT8 KBTBD2 KCNAB2 KCNE1 KCNH2
KCNMA1 KCTD10 KDM2A KDM2B KDM3A KDM4C KHDRBS1 KHNYN KIAA0040 KIF13A KIF22 KLC1 KLF13 KLF3 KLF6 KLHDC8B KLHL36 KMT2D KMT5B KPNA1 KRT13 LAMTOR4 LARP4B LAT LATS1
LBR LCAT LCK LDLRAP1 LGALS8 LIN7A LMBR1L LMF1 LMNA LMNB1 LPCAT1 LPCAT4 LRCH4 LRP1 LRPPRC LRRC14 LRRFIP2 LSM1 LSP1 LST1 LTA4H LTB LTBP3 LUC7L3 LYN
LYST LZTR1 MACF1 MACROH2A1 MAEA MAGED2 MAML1 MAN1B1 MAN2A2 MAN2B1 MAP1LC3A MAP2K3 MAP2K6 MAP3K1 MAP3K3 MAP3K5 MAP3K8 MAP4 MAP4K4 MAP7D1 MAPK13 MAPK14 MAPK3 MAPRE2 MARCHF5
MARCHF6 MARCHF7 MARCHF8 MARF1 MARK2 MARK3 MAX MBD1 MBD2 MBD4 MBD6 MBNL3 MBOAT2 MBOAT7 MBP MBTPS1 MCEMP1 MCMBP MCOLN1 MCTP1 MCTP2 MCUB MDC1 MDH2 MECP2
MED13 MED14 MED23 MED25 MED7 MEF2A MEF2B MEF2D METTL22 METTL26 MFNG MFSD1 MFSD12 MGRN1 MIB2 MICAL1 MICAL2 MICU1 MIDN MIEN1 MIGA2 MIIP MINK1 MKLN1 MKNK2
MLF2 MLLT10 MMP25 MMS19 MNDA MNT MOB3C MON2 MOSPD2 MOSPD3 MPND MPZ MRFAP1 MRFAP1L1 MROH6 MRPL16 MRPL55 MRPS34 MRPS6 MRTFA MSH6 MSI2 MSL1 MSR1 MSRB1
MTCH1 MTG1 MTMR1 MTMR10 MTMR14 MTMR3 MTSS1 MTURN MUS81 MVD MX1 MX2 MXD1 MXD4 MXI1 MYBL1 MYD88 MYL4 MYL6 MYLIP MYO19 MYO1F MYO5A MYOM2 MZB1
MZF1 N4BP1 N4BP2L1 N4BP2L2 NAPA NAPRT NBN NCF4 NCKAP1L NCOA1 NCOR2 NDEL1 NDRG1 NDST1 NDUFAF3 NDUFB10 NDUFB11 NECAB1 NECAP2 NEDD9 NEK6 NEK9 NELFE NFATC1 NFE2
NFE2L2 NFIX NFKBIA NFKBIZ NFYA NGLY1 NHERF1 NIN NINJ2 NIPBL NLRC5 NLRP1 NMRK1 NMT1 NOL4L NPL NPTN NR1H2 NR3C1 NR4A2 NRBP1 NRDC NSD1 NSD3 NSFL1C
NT5C NTNG2 NUDT5 NUP133 NUP214 NUP98 NXF1 OAS2 ODF2 OGA OGG1 OGT OMG ORAI3 OS9 OSBP2 OTUD5 OTX1 OXA1L OXNAD1 OXSR1 P2RX1 P4HB P4HTM PACS1
PACSIN2 PADI2 PAG1 PAIP2 PAK1 PAN3 PAQR4 PARP10 PARP9 PASK PATL2 PATZ1 PCNX1 PCNX3 PCTP PCYT2 PDE4D PDE7A PDLIM7 PEPD PER1 PEX5 PFDN5 PFKFB2 PFKFB3
PFKFB4 PFKL PFKP PGAP6 PGGHG PGS1 PHB2 PHF1 PHF19 PHF21A PHKA2 PHKB PHPT1 PHTF1 PHYKPL PIGG PIGQ PIGS PIH1D1 PIK3CB PIK3CG PIK3R1 PIK3R5 PIM1 PINK1
PIP4K2A PIP4P1 PIP4P2 PITPNA PITPNC1 PJA1 PKIG PLAA PLAUR PLB1 PLCG2 PLD3 PLEKHM2 PLEKHO1 PLSCR1 PLTP PLXDC2 PLXNC1 PML PNISR PNKD PNKP PNPLA2 PNRC1 POLB
POLG POLR1D POLR2A POLR2G POLR3E POR POU2F2 PPCDC PPFIA1 PPIL2 PPM1A PPM1M PPP1CB PPP1R10 PPP1R12A PPP1R18 PPP1R21 PPP1R9B PPP2R2A PPP2R3C PPP6C PPP6R1 PPP6R2 PPP6R3 PRDM1
PRDM2 PREX1 PRG2 PRKACA PRKAG2 PRKAR1B PRKCB PRKCH PRKD2 PRMT2 PROK2 PRPF38B PRPF8 PRR5L PRRC2A PRRC2B PRXL2B PSMA3 PSMA7 PSMB4 PSMB7 PSMB8 PSTPIP1 PTBP1 PTGS1
PTGS2 PTK2B PTMS PTPA PTPN18 PTPN4 PTPN6 PTPRC PTPRE PWWP2A PXK PXN PXYLP1 PYGL PYHIN1 PYROXD2 QKI QPCT QSOX1 QTGAL QTRT1 R3HDM4 RAB11FIP4 RAB18 RAB24
RAB2A RAB37 RAB40C RAB5IF RABEP2 RABGAP1L RABGGTA RAF1 RALGAPA2 RALGAPB RAP1GAP2 RARA RASGRP2 RASSF1 RASSF5 RBBP6 RBCK1 RBL2 RBM18 RBM22 RBM25 RBM26 RBM33 RBM38 RBM47
RBM5 RCE1 RCOR3 REEP5 RELA RELL1 RELT REPS2 RER1 RESF1 REXO1 REXO2 RFNG RFX2 RFX3 RGL2 RGS14 RGS18 RGS19 RGS3 RHBDD2 RIC1 RIC8A RICTOR RILP
RIN3 RIPOR1 RIPOR2 RIPOR3 RIT1 RNASEH2C RNASET2 RNF10 RNF111 RNF123 RNF135 RNF146 RNF149 RNF166 RNF167 RNF40 RNF41 RNF44 RPLP2 RPRD2 RPS6KB2 RRP12 RSBN1 RSF1 RTN2
RUNX1 RXRA S100A8 SAMD3 SAMSN1 SAP30L SARAF SART1 SAT1 SAT2 SATB1 SBNO2 SCAF4 SCAMP3 SCLT1 SCML4 SCO2 SCPEP1 SCRN2 SDC2 SDF4 SDHAF2 SEC16A SEC23IP SEC24C
SEC61A2 SELENBP1 SEMA4A SEMA4D SEMA7A SENP6 SEPHS2 SEPTIN5 SEPTIN6 SEPTIN9 SERPINA1 SERTAD2 SESN3 SETX SF1 SFT2D1 SGSH SH2D3C SH3BGRL SH3BGRL3 SH3BP5L SHFL SHKBP1 SIGIRR SIK3
SIPA1 SIPA1L1 SIPA1L2 SIRT7 SKIC8 SLA SLC10A3 SLC12A9 SLC15A3 SLC15A4 SLC19A1 SLC1A5 SLC20A1 SLC25A28 SLC25A39 SLC25A44 SLC25A46 SLC27A3 SLC29A1 SLC2A9 SLC35A4 SLC35H1 SLC36A4 SLC38A1 SLC38A10
SLC38A5 SLC39A13 SLC39A3 SLC39A7 SLC3A2 SLC44A1 SLC44A2 SLC45A4 SLC4A2 SLC66A2 SLC6A6 SLC75A1 SLC7A6 SLC9A1 SLC9A8 SLC9D1 SLCO3A1 SMAD3 SMAD4 SMAP2 SMARCC2 SMARCD3 SMCHD1 SMIM24 SMOX
SND1 SNRK SNRNP25 SNRNP40 SNRNP70 SNU13 SNX13 SNX8 SORL1 SORT1 SOS2 SP110 SPATA20 SPG11 SPIDR SPINT2 SPOCK2 SPON2 SPSB3 SPTAN1 SPTBN1 SRA1 SRBD1 SREBF1 SREBF2
SREK1 SRF SRP54 SRPK1 SRPRA SRSF1 SRSF7 SSH3 SSNA1 ST6GALNAC4 ST6GALNAC6 STAB1 STAT1 STAT6 STIM1 STIMATE STK11 STK32C STK38L STK40 STRN4 STX3 STX4 STXBP2 STXBP3
SULF2 SUN2 SUPT5H SUPT6H SWI5 SYS1 SYTL3 TAB2 TACC3 TAGAP TAGLN TAL1 TAMALIN TANK TAOK2 TAPBPL TASOR TAX1BP1 TBC1D10B TBC1D14 TBC1D2 TBC1D23 TBC1D25 TBC1D8 TBXAS1
TCEA2 TCF25 TCF3 TCHP TDP2 TECPR2 TET2 TEX264 TFE3 TGFBR1 THAP4 THBS1 THBS3 THEMIS2 THRA TIAM2 TIFA TIMP1 TIMP2 TIPARP TKTL1 TLE3 TLE4 TLE5 TLN1
TLR5 TM2D3 TM6SF1 TM9SF4 TMBIM6 TMCC1 TMCC2 TMCC3 TMED5 TMEM123 TMEM131 TMEM164 TMEM222 TMEM223 TMEM234 TMEM248 TMEM260 TMEM63A TMEM63B TMEM80 TMUB1 TNFRSF14 TNFRSF4 TNFSF12 TNFSF12-TNFSF13
TNFSF13 TNFSF13B TNFSF8 TNIK TNIP1 TNNI2 TNNT3 TNRC6B TNS1 TOLLIP TOM1 TOMM40L TPCN2 TPM2 TPP1 TPR TRA2A TRABD TRAF1 TRAF3 TRAM1 TRAPPC1 TRAPPC10 TRAPPC14 TRAPPC2L
TREM1 TRIB1 TRIM21 TRIM25 TRIM27 TRIM41 TRIO TRIP12 TRIR TRPC4AP TSC1 TSC22D1 TSC22D3 TSPAN3 TSPAN4 TSPAN5 TSPO TSSC4 TSTD1 TUBGCP6 TUT7 TXK TXLNA TXNDC5 TXNIP
TYMP U2SURP UBA7 UBALD1 UBAP2L UBE2A UBE2G1 UBE2I UBR4 UBR5 UBTF UBXN1 UBXN6 UGP2 ULK1 UMAD1 UNC119 UNC45A UPF1 UPP1 UQCRQ UROD UROS USB1 USP15
USP16 USP20 USP21 USP28 USP36 USP38 USP48 VAMP2 VAMP4 VASP VCAN VCF1 VCL VCP VEGFA VPS13B VPS13D VPS16 VPS26B VPS4A VPS8 VPS9D1 VWA5A WAC WARS1
WAS WDFY3 WDFY4 WDR1 WDR18 WDR26 WDR33 WDTC1 WHRN WIPF1 WIPI1 WIPI2 WLS WNK1 WWP2 XAB2 XBP1 XPC XRN1 YARS1 YIPF1 YJU2B YLPM1 YPEL5 YTHDF3
ZBTB1 ZBTB17 ZC3H13 ZC3H18 ZCCHC2 ZDHHC18 ZDHHC3 ZEB2 ZFAND3 ZFC3H1 ZFP36L1 ZGLP1 ZMAT2 ZMYM2 ZMYND15 ZNF148 ZNF219 ZNF263 ZNF276 ZNF318 ZNF385A ZNF516 ZNF580 ZNF646 ZNF76
ZNF775 ZNF800 ZNHIT1 ZRANB2 ZXDC ZZEF1

Study: PMC5668942
